Organism: Saccharomyces cerevisiae S288C
Source: Gene Ontology annotations
Aspect: biological process
Evidence codes: IMP mutant phenotype

Genes annotated directly (1):
- HNM1 (Hnm1p): involved in, IMP PMID:2203793

GO term: choline transport
The directed movement of choline into, out of or within a cell, or between cells, by means of some agent such as a transporter or pore. Choline (2-hydroxyethyltrimethylammonium) is an amino alcohol that occurs widely in living organisms as a constituent of certain types of phospholipids and in the neurotransmitter acetylcholine.
Identifier: GO:0015871
Parent terms: is a nitrogen compound transport
